Structure: ABplap
Species: Caenorhabditis elegans
Database: Alliance of Genome Resources curated wild-type expression
Description: embryonic cell
Identifier: WBbt:0006096
Parent terms: is a embryonic cell

Genes expressed here (19):
- ceh-13 (Homeobox protein ceh-13): (Nematoda Life Stage, in situ reporter) PMID:11820809; (Nematoda Life Stage, immunohistochemistry) PMID:9334268; 1 more
- ceh-16 (Homeobox protein engrailed-like ceh-16): (Nematoda Life Stage, in situ reporter) PMID:15659483
- ceh-43 (Homeobox domain-containing protein;Homeobox protein ceh-43): (Nematoda Life Stage, in situ reporter) PMID:11747075
- cnd-1 (Neurogenic differentiation factor 1): (Nematoda Life Stage, in situ reporter) PMID:10976055; (Nematoda Life Stage, in situ reporter) PMID:18587405
- egl-18 (Putative transcription factor egl-18): (Nematoda Life Stage, in situ reporter) PMID:11532911
- elt-6 (Transcription factor elt-6): (Nematoda Life Stage, in situ reporter) PMID:11532911
- glp-1 (glp-1/Notch intracellular domain): (Nematoda Life Stage, immunohistochemistry) PMID:8168128
- inx-3 (Innexin-3): (Nematoda Life Stage, immunohistochemistry) PMID:12679112
- mes-3 (Polycomb protein mes-3): (Nematoda Life Stage, immunohistochemistry) PMID:11729149
- mrg-1 (Mortality factor related protein 1): (Nematoda Life Stage, immunohistochemistry) PMID:17215300
- nhr-2 (Nuclear hormone receptor family member nhr-2): (Nematoda Life Stage, immunohistochemistry) PMID:9133437; (Nematoda Life Stage, in situ reporter) PMID:9133437
- plp-1 (Transcriptional activator plp-1): (Nematoda Life Stage, immunohistochemistry) PMID:19084000
- scc-1 (Sister chromatid cohesion protein 1): (Nematoda Life Stage, immunohistochemistry) PMID:12808038
- sdz-33 (F-box associated domain-containing protein sdz-33): (Nematoda Life Stage, in situ reporter) PMID:15581881
- sdz-36 (SKN-1 Dependent Zygotic transcript): (Nematoda Life Stage, in situ reporter) PMID:15581881
- sdz-4 (F-box domain-containing protein): (Nematoda Life Stage, in situ reporter) PMID:15581881
- sun-1 (Sun domain-containing protein 1): (Nematoda Life Stage, immunohistochemistry) PMID:15100407
- ten-1 (EGF-like domain-containing protein;Teneurin-1;Tox-GHH domain-containing protein): (Nematoda Life Stage, in situ reporter) PMID:15936327
- unc-40 (Netrin receptor unc-40): (Nematoda Life Stage, in situ reporter) PMID:8861903
